Disease: neuropathy, hereditary sensory and autonomic, type 2A
Species: Homo sapiens
Database: GenCC gene-disease validity submissions
Identifier: MONDO:0024309

Genes (1):
- WNK1 (WNK lysine deficient protein kinase 1): strong (autosomal recessive, Ambry Genetics); definitive (autosomal recessive, ClinGen) PMID:15060842 PMID:15911806; strong (autosomal recessive, Labcorp Genetics (formerly Invitae)) PMID:15060842 PMID:18521183; definitive (autosomal recessive, G2P) PMID:15060842 PMID:16534117; 1 more
